# TG(20:0/20:1(11Z)/18:1(11Z))

Organism: Homo sapiens
Source: Harmonizome dataset HMDB Metabolites of Enzymes
Set type: metabolite
Association: protein-metabolite associations by manual literature curation
Measurement: association by literature curation

Genes (34):
CETP LIPC PNLIP MOGAT2 CD36 DGAT2 APOB APOE MOGAT3 PNPLA4 CPT2 CES1 PNLIPRP1 SLC27A1 LIPA PLB1 PNPLA3 APOA5 MOGAT1 LPL CEL APOC3 CPT1A P4HB MGLL
CPT1B LIPG LIPF LIPE APOA1 APOA4 MTTP DGAT1 PNLIPRP2

Link: http://www.hmdb.ca/metabolites/HMDB45768
